microRNA set: Hdac4
Species: Mus musculus
Database: miEAA, TransmiR Transcription factors precursor

microRNAs (1):
- mmu-mir-29a
